complement component 9 deficiency
Xenopus tropicalis, Alliance of Genome Resources disease annotations

A complement deficiency that is characterized by recurrent bacterial infections, has material basis in mutation in the C9 gene.

Identifier: DOID:0060303
Synonyms: C9D; C9 deficiency
Parent terms: is a complement deficiency
Evidence codes: IEA electronic annotation

Associated genes (1):
- c9 (complement C9): implicated via orthology, IEA based on C9 (Hsa)
